UFM1 ligase activity
Rattus norvegicus, Gene Ontology annotations

Catalysis of the transfer of UFM1 to a substrate protein via the reaction X-UFM1 + S = X + S-UFM1, where X is either an E2 or E3 enzyme, the X-UFM1 linkage is a thioester bond, and the S-UFM1 linkage is an isopeptide bond between the C-terminal amino acid of UFM1 and the epsilon-amino group of lysine residues in the substrate.

Identifier: GO:0061666
Parent terms: is a ubiquitin-like protein ligase activity; is a UFM1 transferase activity
Aspect: molecular function
Evidence codes: IEA electronic annotation; ISO sequence orthology; ISS sequence or structural similarity

Genes annotated directly (1):
- Ufl1 (Ufm1-specific ligase 1): enables, IEA; ISS; ISO
